positive regulation of glycoprotein biosynthetic process
Rattus norvegicus, Gene Ontology annotations

Any process that increases the rate, frequency, or extent of the chemical reactions and pathways resulting in the formation of a glycoprotein, a protein that contains covalently bound glycose (i.e. monosaccharide) residues; the glycose occurs most commonly as oligosaccharide or fairly small polysaccharide but occasionally as monosaccharide.

Identifier: GO:0010560
Parent terms: is a positive regulation of macromolecule biosynthetic process; is a regulation of glycoprotein biosynthetic process; is a positive regulation of glycoprotein metabolic process
Regulates: positively regulates glycoprotein biosynthetic process
Child terms with annotated genes: positive regulation of amyloid precursor protein biosynthetic process (5); positive regulation of proteoglycan biosynthetic process (5); positive regulation of protein O-linked glycosylation (3)
Aspect: biological process
Evidence codes: IDA direct assay; IEA electronic annotation; IMP mutant phenotype; ISO sequence orthology; ISS sequence or structural similarity

Genes annotated directly (5):
- Chp1 (calcineurin-like EF-hand protein 1): involved in, IDA PMID:21543739
- Ep300 (EP300 lysine acetyltransferase): involved in, IMP PMID:17065349
- Il33 (interleukin 33): acts upstream of or within, ISO
- Insr (insulin receptor): involved in, IMP PMID:19049803
- Plcb1 (phospholipase C beta 1): involved in, ISS; IEA; ISO

Genes annotated directly: involved in, ISO (4):
Ccl19, Ccl21, Igf1, Ramp1

Further genes annotated to more specific terms (10):
- Abca2 (ATP binding cassette subfamily A member 2)
- Ctnnb1 (catenin beta 1)
- Mustn1 (musculoskeletal, embryonic nuclear protein 1)
- Ncstn (nicastrin)
- Pawr (pro-apoptotic WT1 regulator)
- Pxylp1 (2-phosphoxylose phosphatase 1)
- Reck (reversion-inducing-cysteine-rich protein with kazal motifs)
- Slc2a10 (solute carrier family 2 member 10)
- Soat1 (sterol O-acyltransferase 1)
- Tcf7l2 (transcription factor 7 like 2)
